# N-acylglucosamine 2-epimerase activity

Organism: Bos taurus
Source: Gene Ontology annotations
Aspect: molecular function
Evidence codes: IBA biological aspect of ancestor; IEA electronic annotation; ISS sequence or structural similarity

Catalysis of the reaction: N-acyl-D-glucosamine = N-acyl-D-mannosamine.

Genes annotated directly (1):
- RENBP (renin binding protein): enables, IEA; ISS; IBA

Identifier: GO:0050121
Parent terms: is a racemase and epimerase activity, acting on carbohydrates and derivatives
